UDP-N-acetylglucosamine-lysosomal-enzyme N-acetylglucosaminephosphotransferase activity
Danio rerio, Gene Ontology annotations

Catalysis of the reaction: UDP-N-acetyl-D-glucosamine + lysosomal-enzyme D-mannose = UMP + lysosomal-enzyme N-acetyl-D-glucosaminyl-phospho-D-mannose.

Identifier: GO:0003976
Parent terms: is a phosphotransferase activity, for other substituted phosphate groups
Aspect: molecular function
Evidence codes: IBA biological aspect of ancestor; IEA electronic annotation; IMP mutant phenotype; ISS sequence or structural similarity

Genes annotated directly (1):
- gnptab (N-acetylglucosamine-1-phosphate transferase subunits alpha and beta): enables, IMP PMID:23733939; IMP PMID:25505245; IEA; ISS; 1 more
